Carcharodon carcharias: curated Gene Ontology annotations
Source: UniProt-GOA
Evidence codes: ISS sequence or structural similarity

mitochondrial inner membrane (cellular component, GO:0005743)
- mt-cyb (Cytochrome b): located in, ISS
